RNA polymerase II transcription factor activity, sequence-specific transcription regulatory region DNA binding (GO:0001133)
Caenorhabditis elegans, WormEnrichr library Coexpression Predicted GO Molecular Function 2018

Set type: genes predicted for the term from their co-expression with genes already linked to it

Genes (106):
- myrf-1 (Myelin regulatory factor homolog 1, N-terminal)
- mbl-1 (Muscleblind-like protein)
- mca-2 (Calcium-transporting ATPase)
- mct-4 (MFS domain-containing protein;Major facilitator superfamily (MFS) profile domain-containing protein)
- ptc-3 (Protein patched homolog 3)
- sem-4 (Spalt-like protein sem-4)
- unc-10 (Rab-3-interacting molecule unc-10)
- cpna-1 (Copine family protein 1)
- mrp-1 (ABC-type glutathione-S-conjugate transporter)
- tom-1 (Lethal giant larvae homologue 2 domain-containing protein;V-SNARE coiled-coil homology domain-containing protein)
- tax-6 (Serine/threonine-protein phosphatase 2B catalytic subunit)
- vhp-1 (Tyrosine-protein phosphatase vhp-1;protein-tyrosine-phosphatase)
- eat-17 (Rab GTPase-activating protein eat-17)
- haf-4 (ABC-type antigen peptide transporter)
- hif-1 (Hypoxia-inducible factor 1;PAS domain-containing protein)
- pgp-10 (P-GlycoProtein related)
- unc-105 (Degenerin-like protein unc-105)
- camt-1 (Calmodulin-binding transcription activator homolog 1)
- gon-1 (A disintegrin and metalloproteinase with thrombospondin motifs gon-1;Peptidase M12B domain-containing protein)
- nep-2 (Neprilysin-2)
- unc-68 (Ryanodine receptor)
- tba-8 (Tubulin alpha-8 chain)
- unc-82 (Protein kinase domain-containing protein)
- kvs-5 (BTB domain-containing protein)
- ctsa-2 (Carboxypeptidase)
- grh-1 (GRHL1/CP2 C-terminal domain-containing protein;Grainyhead-like protein 1 homolog;Grh/CP2 DB domain-containing protein)
- dhcr-24 (Delta(24)-sterol reductase;Delta(24)-sterol reductase homolog dhcr-24)
- egl-19 (Voltage-dependent L-type calcium channel subunit alpha)
- sma-5 (Mitogen-activated protein kinase sma-5;Protein kinase domain-containing protein)
- dnbp-1 (SH3 domain-containing GRB2-like protein;SH3 domain-containing protein)
- cst-2 (Serine/threonine-protein kinase cst-1)
- unc-53 (Adapter protein unc-53;Calponin-homology (CH) domain-containing protein)
- lat-2 (Latrophilin-like protein LAT-2)
- tub-2 (Tubby C-terminal domain-containing protein)
- lin-14 (Protein lin-14)
- haf-9 (ABC-type antigen peptide transporter)
- aex-3 (MAP kinase-activating death domain protein)
- unc-104 (Kinesin-like protein unc-104)
- nhl-1 (RING finger protein nhl-1;RING-type domain-containing protein)
- exc-7 (RRM domain-containing protein)
- sma-9 (Transcription factor sma-9)
- pde-6 (Phosphodiesterase;putative 3',5'-cyclic phosphodiesterase pde-6)
- got-1.2 (Aspartate aminotransferase, cytoplasmic)
- twk-39 (Potassium channel domain-containing protein)
- dlk-1 (Mitogen-activated protein kinase kinase kinase dlk-1)
- ace-2 (Carboxylic ester hydrolase)
- unc-49 (Gamma-aminobutyric acid receptor subunit beta;Neur_chan_memb domain-containing protein;Neurotransmitter-gated ion-channel ligand-binding domain-containing protein;Neurotransmitter-gated ion-channel transmembrane domain-containing protein;uncharacterized protein)
- kin-2 (cAMP-dependent protein kinase regulatory subunit)
- C14B9.2 (putative protein disulfide-isomerase A4)
- ZC190.4 (SAM domain-containing protein)
- asb-2 (ATP synthase F(0) complex subunit B2, mitochondrial)
- saeg-1 (Suppressor of activated egl-4 protein 1)
- unc-36 (Voltage-dependent calcium channel unc-36)
- eef-1A.2 (Elongation factor 1-alpha)
- myrf-2 (Myelin regulatory factor homolog 2, N-terminal)
- dpyd-1 (Dihydropyrimidine dehydrogenase)
- egl-44 (TEA domain-containing protein;Transcription enhancer factor-like protein egl-44)
- T10H10.2 (Sulfhydryl oxidase)
- nkb-3 (Sodium/potassium-transporting ATPase subunit beta;putative sodium/potassium-transporting ATPase subunit beta-3)
- zmp-2 (Matrix metalloproteinase-B)
- unc-13 (Phorbol ester/diacylglycerol-binding protein unc-13;Protein kinase C)
- gbb-1 (G-protein coupled receptors family 3 profile domain-containing protein;Gamma-aminobutyric acid type B receptor subunit 1)
- tpa-1 (Protein kinase C-like 1)
- soc-2 (Leucine-rich repeat protein soc-2)
- bar-1 (Beta-catenin/armadillo-related protein 1)
- abts-3 (Bicarbonate transporter-like transmembrane domain-containing protein)
- tps-1 (Alpha,alpha-trehalose-phosphate synthase)
- C18B2.5 (G domain-containing protein)
- unc-2 (Voltage-dependent calcium channel type A subunit alpha-1)
- B0303.11 (Solute carrier family 12 protein B0303.11)
- pan-1 (P-granule-associated novel protein 1)
- Y70G10A.3 (Solute carrier organic anion transporter family member)
- daf-9 (3-ketosteroid oxygenase;Cytochrome P450)
- unc-18 (Acetylcholine regulator unc-18)
- kcc-2 (K+/Cl-Cotransporter)
- mlk-1 (Mitogen-activated protein kinase kinase kinase mlk-1)
- klp-4 (Kinesin motor domain-containing protein)
- mxl-3 (Protein mxl-3)
- egl-15 (Myoblast growth factor receptor egl-15;receptor protein-tyrosine kinase)
- glt-1 (Excitatory amino acid transporter)
- twk-8 (Potassium channel domain-containing protein)
- tmc-1 (Transmembrane channel-like protein 1)
- lin-18 (Inactive tyrosine-protein kinase RYK)
- lin-17 (Frizzled-4)
- unc-73 (CRAL-TRIO domain-containing protein;DH domain-containing protein;Rho guanine nucleotide exchange factor 26;Triple functional domain protein)
- F21D12.3 (Amino acid transporter transmembrane domain-containing protein)
- F13D11.4 (NAD-dependent epimerase/dehydratase domain-containing protein)
- mca-3 (Calcium-transporting ATPase)
- hda-4 (Histone deacetylase 4)
- slo-1 (BK channel;Calcium-activated potassium channel slo-1)
- dgk-1 (Diacylglycerol kinase)
- unc-9 (Innexin;Innexin unc-9)
- R07E3.1 (Papain family cysteine protease;Pept_C1 domain-containing protein)
- kin-29 (Serine/threonine-protein kinase kin-29)
- C14H10.3 (Pyridoxal-dependent decarboxylase domain-containing protein 1)
- plc-1 (1-phosphatidylinositol 4,5-bisphosphate phosphodiesterase epsilon-1;Phosphoinositide phospholipase C)
- pde-4 (Phosphodiesterase;putative 3',5'-cyclic-AMP phosphodiesterase pde-4)
- nhx-4 (Sodium/hydrogen exchanger)
- eps-8 (SAM domain-containing protein;SH3 domain-containing protein)
- sdha-1 (Succinate dehydrogenase)
- rpm-1 (E3 ubiquitin-protein ligase rpm-1)
- gap-1 (C2 domain-containing protein;GTPase Activating Protein family;Ras GTPase-activating protein gap-1)
- unc-14 (RUN domain-containing protein)
- bli-3 (Dual oxidase 1)
- blmp-1 (B lymphocyte-induced maturation protein 1 homolog)
- dapk-1 (Death-associated protein kinase dapk-1;non-specific serine/threonine protein kinase)
